Photobacterium angustum S14: curated Gene Ontology annotations
Source: UniProt-GOA
Evidence codes: IPI physical interaction

identical protein binding (molecular function, GO:0042802)
- VAS14_05548 (Putative repressor protein luxO): enables, IPI with UniProtKB:Q1ZS18 PMID:27219477
